neuron projection retraction
Bos taurus, Gene Ontology annotations

The organization process which results in the disassembly (either partial or complete) of constituent parts of a neuron projection. A neuron projection is a prolongation or process extending from a nerve cell, e.g. an axon or dendrite.

Identifier: GO:0106028
Synonyms: neuron projection disassembly
Parent terms: is a neuron projection organization
Aspect: biological process
Evidence codes: IEA electronic annotation

Genes annotated directly (1):
- EPHB2 (EPH receptor B2): involved in, IEA
